Organism: Arabidopsis thaliana
Source: Gene Ontology annotations
Aspect: molecular function
Evidence codes: IBA biological aspect of ancestor; IDA direct assay; IEA electronic annotation

Genes annotated directly (2):
- AT2G45870 (Bestrophin-like protein): enables, IEA; IBA
- AT3G61320 (Bestrophin-like protein): enables, IDA PMID:27216227; IEA; IBA

Genes annotated directly: enables, IEA (5):
- CLC-A
- CLC-B
- CLC-C
- AT5G33280
- CLC-D

GO term: voltage-gated chloride channel activity
Enables the transmembrane transfer of a chloride ion by a voltage-gated channel. A voltage-gated channel is a channel whose open state is dependent on the voltage across the membrane in which it is embedded.
Identifier: GO:0005247
Synonyms: voltage gated chloride channel activity; voltage-dependent chloride channel activity
Parent terms: is a chloride channel activity; is a voltage-gated monoatomic anion channel activity
